glycerol-3-phosphate biosynthetic process
Gallus gallus, Gene Ontology annotations

The chemical reactions and pathways resulting in the formation of glycerol-3-phosphate, a phosphoric monoester of glycerol.

Identifier: GO:0046167
Synonyms: glycerol-3-phosphate anabolism; glycerol-3-phosphate biosynthesis; glycerol-3-phosphate formation; glycerol-3-phosphate synthesis
Parent terms: is a glycerol-3-phosphate metabolic process; is a organophosphate biosynthetic process; is a carbohydrate derivative biosynthetic process
Aspect: biological process
Evidence codes: IBA biological aspect of ancestor; IEA electronic annotation; ISS sequence or structural similarity

Genes annotated directly (1):
- GK5 (glycerol kinase 5 (putative)): involved in, ISS; IBA; IEA
